Organism: Sus scrofa
Source: Gene Ontology annotations
Aspect: biological process
Evidence codes: IBA biological aspect of ancestor; IEA electronic annotation

Genes annotated directly (5):
- GP9 (glycoprotein IX platelet): involved in, IEA
- GP1BB (glycoprotein Ib platelet subunit beta): involved in, IEA
- F8 (coagulation factor VIII): involved in, IBA
- APOH (apolipoprotein H): involved in, IEA
- GP5 (glycoprotein V platelet): involved in, IBA; IEA

GO term: blood coagulation, intrinsic pathway
A protein activation cascade that initiates blood coagulation, triggered when Factor XII, prekallikrein (PK) and high-molecular-weight kininogen  (HK) assemble on a suitable surface or polymer. This results in the reciprocal activation of factor XII to Factor XIIa by kallikrein, and PK to kallikrein by Factor XIIa. The resulting generation of Factor XIIa activates Factor XI to Factor XIa, which then converts Factor IX to Factor IXa. Factor IXa converts Factor X to Xa. Factor Xa then initiates the common pathway.
Identifier: GO:0007597
Synonyms: initiation of blood coagulation cascade, contact activation system; initiation of blood coagulation cascade, contact pathway
Parent terms: is a protein activation cascade; part of blood coagulation, fibrin clot formation
